Mediastinal (Thymic) Large B-Cell Lymphoma
Homo sapiens, DisGeNET, all sources

UMLS: C1292754
Class: Neoplastic Process

Score 0.3 or more (2):
XPO1, BCL6

Score below 0.1, mostly text-mined (64):
- JAK2 (Janus kinase 2)
- MAL (mal, T cell differentiation protein (MAL blood group))
- CD274 (CD274 molecule)
- MS4A1 (membrane spanning 4-domains A1)
- MYC (MYC proto-oncogene, bHLH transcription factor)
- KRT20 (keratin 20)
- PDCD1LG2 (programmed cell death 1 ligand 2)
- CIITA (class II major histocompatibility complex transactivator)
- SOCS1 (suppressor of cytokine signaling 1)
- BCL2 (BCL2 apoptosis regulator)
- GATA3 (GATA binding protein 3)
- IL4 (interleukin 4)
- PAX5 (paired box 5)
- FSCN1 (fascin actin-bundling protein 1)
- AKT1 (AKT serine/threonine kinase 1)
- CCND1 (cyclin D1)
- BCL2A1 (BCL2 related protein A1)
- CD19 (CD19 molecule)
- TNFRSF8 (TNF receptor superfamily member 8)
- CGA (glycoprotein hormones, alpha polypeptide)
- CGB3 (chorionic gonadotropin subunit beta 3)
- EZH2 (enhancer of zeste 2 polycomb repressive complex 2 subunit)
- FCER2 (Fc epsilon receptor II)
- FUT4 (fucosyltransferase 4)
- HTC2 (hypertrichosis 2 (generalized, congenital))
- IGH (immunoglobulin heavy locus)
- JCHAIN (joining chain of multimeric IgA and IgM)
- IL3RA (interleukin 3 receptor subunit alpha)
- IL4R (interleukin 4 receptor)
- IL13 (interleukin 13)
- MAOA (monoamine oxidase A)
- BORCS8-MEF2B (BORCS8-MEF2B readthrough)
- KMT2A (lysine methyltransferase 2A)
- CD200 (CD200 molecule)
- NFKB1 (nuclear factor kappa B subunit 1)
- NFKBIE (NFKB inhibitor epsilon)
- NOS1 (nitric oxide synthase 1)
- NOS2 (nitric oxide synthase 2)
- PDCD1 (programmed cell death 1)
- PIK3CA (phosphatidylinositol-4,5-bisphosphate 3-kinase catalytic subunit alpha)
- PIK3CB (phosphatidylinositol-4,5-bisphosphate 3-kinase catalytic subunit beta)
- PIK3CD (phosphatidylinositol-4,5-bisphosphate 3-kinase catalytic subunit delta)
- PIK3CG (phosphatidylinositol-4,5-bisphosphate 3-kinase catalytic subunit gamma)
- POU2F2 (POU class 2 homeobox 2)
- REL (REL proto-oncogene, NF-kB subunit)
- RPE65 (retinoid isomerohydrolase RPE65)
- SLC22A2 (solute carrier family 22 member 2)
- SOAT1 (sterol O-acyltransferase 1)
- STAT6 (signal transducer and activator of transcription 6)
- TNFAIP3 (TNF alpha induced protein 3)
- UVRAG (UV radiation resistance associated)
- TCL1A (TCL1 family AKT coactivator A)
- TP63 (tumor protein p63)
- CD83 (CD83 molecule)
- TCL1B (TCL1 family AKT coactivator B)
- CKAP4 (cytoskeleton associated protein 4)
- CHRDL2 (chordin like 2)
- FOXP1 (forkhead box P1)
- AICDA (activation induced cytidine deaminase)
- CARD11 (caspase recruitment domain family member 11)
- CGB5 (chorionic gonadotropin subunit beta 5)
- CGB8 (chorionic gonadotropin subunit beta 8)
- IL4I1 (interleukin 4 induced 1)
- MEF2B (myocyte enhancer factor 2B)
